THAP8 (THAP domain containing 8)
Homo sapiens, ChEA3 tissue library, heart

Content: genes co-expressed with the factor in samples of this tissue

Co-expressed genes (300):
MOSPD3, SPPL2B, TMEM198, METTL25B, TOR2A, PAOX, ALKBH4, MVB12A, ATG4B, HSD11B1L, PPFIA3, TAF6L, CBX3P2, TMEM86B, TMEM187, SIRT4, PIDD1, ZNF408, SEC24C, SNX17, HMBS, SERTAD3, PIH1D1, CDPF1, ZNF691,
ATG13, PRCC, SPATC1L, TMEM179B, HGH1, MLST8, TMEM240, ATRAID, FBXL9P, POLR2G, TPRN, PSME2, GARIN5A, EMD, SWI5, SSR4P1, NOSIP, OXLD1, NAGA, BABAM1, RAB34, MAP1S, BRAT1, ABCG4, ZNF821,
ELP5, BIN3, MED15, AGPAT1, LAMTOR4, TUBG2, CITED4, SF3B4, RNF181, LRCH4, PTDSS2, RAB40C, IFT43, RETREG2, SCAND1, GPR137, USF1, RP11-266L9.4, NPRL2, BOLA1, G6PC3, TTC9C, HYAL3, ARL16, C19orf81,
CSNK1D, TBCC, METTL23, MBOAT7, BAK1, SUGP1, POLL, COMMD9, MRPL2, ABCD1, RAVER1, DDAH2, GET4, CCR10, CCS, AAMP, STARD3, DDX39B, RP11-864I4.1, CDK9, ZDHHC8, AGAP3, ARPC1A, BOLA2B, OTUB1,
VPS25, LRRC14, RFNG, NTN5, MAGEE1, NHLRC4, PGAP6, B9D1, WBP1, GLI4, MAP2K2, ZNF580, RTL8C, CHMP1A, ZNF668, PMS2P1, NRSN2, UBL7, ELP6, TECR, LRRC24, UBALD1, SUPT5H, GAK, KIFC2,
DPM2, SNRPC, ERH, RECQL5, UFSP1, PRKRIP1, TMEM253, MAPK7, B4GALT3, CUTA, SLC35H1, ATXN7L2, FBXL6, AKAP8L, ERI3, PCSK4, FAAP100, SLC66A1, AKT1S1, COASY, AKR1A1, DDX49, KLHDC3, FBXW9, AQP10,
CFAP119, ACTRT3, AGTRAP, IP6K1, TMEM115, ING4, SLC26A6, PEX39, STYXL1, PRR14, C14orf119, PPP1CA, ZNRD2, XKR8, FKBP8, SDC3, ZC3H3, FIZ1, RBM42, B9D2, UNC45A, CA5BP1, FASTKD4, PEMT, TMEM9,
MYL5, NUDT16L1, PNMA8B, LMAN2, CHERP, MED22, KMT5C, STRN4, ZFPL1, MEPCE, ANKRD34A, VRK3, EBP, FBXL12, ASPSCR1, MRFAP1, RPL18A, COX6A1, WDR6, AP2A2, TMEM80, GALT, ARRDC1, PIGQ, TRAPPC6A,
RNF25, NECAP1, SRP68, NUDT18, ARF5, WDR18, YIF1B, C20orf96, VPS16, CTDSP2, IP6K2, FAM32A, GRINA, TYK2, TMEM69, PEF1, LRRC75B, SAMD10, CDIP1, TAF6, ABHD12, PMPCA, CNOT3, TOLLIP, NDOR1,
CIDECP1, GPX1, TRPC4AP, JMJD7, GIPC1, AKR7A2, TAB1, TMEM177, SLC75A1, PIGS, NMRAL1, DEAF1, EHD1, IGHMBP2, KRT10-AS1, THAP4, MRPL27, FARSA, DNAJC17, FAM234A, SAP30, TMEM175, PUF60, SLC25A1, NCKAP5L,
DUSP10, PIK3R2, WRAP73, ST6GALNAC4, ZFTRAF1, NELFB, TPD52L2, BRD2, SUFU, IFI27L1, CCDC51, SH3GLB2, SCAF1, SSH3, GNB2, TRABD, COPG1, SLC12A9, SDF4, ATP6AP1, ANKZF1, PGAP3, PTPN23, ABHD8, PGAM1,
OSBPL7, GTPBP3, TRAF7, PTGES3L-AARSD1, RPUSD1, DNPH1, NDUFA2, MIB2, PMS2P4, DECR2, CBX8, PPP6R1, MLF2, CHKB, TADA3, EAPP, GCDH, SPAG4, POP4, SF3B5, ACD, MED26, PFDN1, CYB561D2, CRTC1
